Organism: Homo sapiens
Source: Harmonizome
Significance values for all gene-SNP pairs testing likelihood that SNP affects gene expression

## chr15_28155091_G_GA_b38
SNP on Chromosome 15 (Genotype Tissue Expression, rs61687434)
Genes: HERC2

## chr22_42879962_G_C_b38
SNP on Chromosome 22 (Genotype Tissue Expression, rs8141676)
Genes: ARFGAP3

## chr17_82390132_A_C_b38
SNP on Chromosome 17 (Genotype Tissue Expression, rs11650671)
Genes: OGFOD3

## chr12_163063_A_G_b38
SNP on Chromosome 12 (Genotype Tissue Expression, rs3902268)
Genes: IQSEC3

## chr14_70783461_C_CT_b38
SNP on Chromosome 14 (Genotype Tissue Expression, rs35250978)
Genes: MAP3K9

## chr9_69174033_C_A_b38
SNP on Chromosome 9 (Genotype Tissue Expression, rs7860124)
Genes: TJP2

## chr6_87471328_T_G_b38
SNP on Chromosome 6 (Genotype Tissue Expression, rs9444504)
Genes: SLC35A1

## chr1_63498228_C_A_b38
SNP on Chromosome 1 (Genotype Tissue Expression, rs10889424)
Genes: ITGB3BP

## chr5_148358575_A_G_b38
SNP on Chromosome 5 (Genotype Tissue Expression, rs10057472)
Genes: SPINK7

## chr6_75604966_G_T_b38
SNP on Chromosome 6 (Genotype Tissue Expression, rs7738852)
Genes: SENP6

## chr8_22611979_T_C_b38
SNP on Chromosome 8 (Genotype Tissue Expression, rs55776566)
Genes: CCAR2

## chr1_5993570_T_G_b38
SNP on Chromosome 1 (Genotype Tissue Expression, rs806111)
Genes: NPHP4

## chr1_160548947_T_C_b38
SNP on Chromosome 1 (Genotype Tissue Expression, rs3755898)
Genes: VANGL2

## chr2_237986865_G_A_b38
SNP on Chromosome 2 (Genotype Tissue Expression, rs62194510)
Genes: UBE2F

## chr17_50532197_G_C_b38
SNP on Chromosome 17 (Genotype Tissue Expression, rs4794157)
Genes: EPN3

## chr4_177439396_C_T_b38
SNP on Chromosome 4 (Genotype Tissue Expression, rs13149149)
Genes: AGA

## chr16_89193285_G_A_b38
SNP on Chromosome 16 (Genotype Tissue Expression, rs12920277)
Genes: ZNF778, SLC22A31

## chr18_13065485_C_A_b38
SNP on Chromosome 18 (Genotype Tissue Expression, rs556536)
Genes: CEP192

## chr22_42074604_C_G_b38
SNP on Chromosome 22 (Genotype Tissue Expression, rs133381)
Genes: SMDT1

## chr22_23989353_C_T_b38
SNP on Chromosome 22 (Genotype Tissue Expression, rs1332235056)
Genes: GSTT4

## chrX_85018942_GT_G_b38
SNP on Chromosome X (Genotype Tissue Expression, rs138644524)
Genes: APOOL

## chr5_76839686_A_G_b38
SNP on Chromosome 5 (Genotype Tissue Expression, rs10058498)
Genes: F2RL1

## chr2_195658810_CAT_C_b38
SNP on Chromosome 2 (Genotype Tissue Expression, rs71762825)
Genes: SLC39A10

## chrX_15675734_C_T_b38
SNP on Chromosome X (Genotype Tissue Expression, rs5934263)
Genes: CLTRN

## chr17_18896779_T_C_b38
SNP on Chromosome 17 (Genotype Tissue Expression, rs4924940)
Genes: PRPSAP2

## chr3_99394316_T_C_b38
SNP on Chromosome 3 (Genotype Tissue Expression, rs1481545)
Genes: COL8A1

## chr17_7453283_A_G_b38
SNP on Chromosome 17 (Genotype Tissue Expression, rs12938637)
Genes: CHRNB1

## chr1_85711262_C_G_b38
SNP on Chromosome 1 (Genotype Tissue Expression, rs11161650)
Genes: ZNHIT6

## chr14_95544824_C_T_b38
SNP on Chromosome 14 (Genotype Tissue Expression, rs2236315)
Genes: GLRX5

## chr6_125748490_G_C_b38
SNP on Chromosome 6 (Genotype Tissue Expression, rs3757217)
Genes: HEY2


Collection: GTEx eQTL 2025
